# increased collagen level

Organism: Mus musculus
Source: Mouse Genome Informatics, Mammalian Phenotype annotations of single-gene genotypes

increased level of the main structural protein of the various connective tissues in animals

Genes whose perturbation gives this phenotype (3):
- Adamts17 (ADAM metallopeptidase with thrombospondin type 1 motif 17): Adamts17<tm1.2Taks>/Adamts17<tm1.2Taks> PMID:31201465
- Adamts7 (ADAM metallopeptidase with thrombospondin type 1 motif 7): Adamts7<tm1a(KOMP)Wtsi>/Adamts7<tm1a(KOMP)Wtsi> PMID:25843683
- Tcf23 (transcription factor 23): Tcf23<em1Hoi>/Tcf23<em1Hoi> PMID:39014976

Identifier: MP:0020253
Parent terms: is a increased protein level; is a abnormal collagen level
